Organism: Homo sapiens
Source: Harmonizome dataset HMDB Metabolites of Enzymes
Set type: metabolite
Association: protein-metabolite associations by manual literature curation
Measurement: association by literature curation

Genes (26):
APOC2, CEL, CES1, DGAT1, DGAT2, GPAT3, LIPC, LIPE, LIPF, LIPG, LPL, MGLL, MOGAT1, MOGAT2, MOGAT3, MTTP, P4HB, PLB1, PLIN4, PNLIP, PNLIPRP1, PNLIPRP2, PNLIPRP3, PNPLA2, PNPLA3,
PNPLA4

Gene set: TG(18:0/14:0/16:1(9Z))[iso6]
Link: http://www.hmdb.ca/metabolites/HMDB10426
